Organism: Mus musculus
Source: miEAA, NPInter mature

microRNAs (20):
mmu-miR-126a-5p, mmu-miR-137-3p, mmu-miR-139-3p, mmu-miR-144-3p, mmu-miR-155-5p, mmu-miR-186-3p, mmu-miR-21a-3p, mmu-miR-23a-3p, mmu-miR-23b-3p, mmu-miR-29a-3p, mmu-miR-29b-3p, mmu-miR-29c-3p, mmu-miR-302b-3p, mmu-miR-382-3p, mmu-miR-467a-3p, mmu-miR-467b-3p, mmu-miR-467d-3p, mmu-miR-467e-3p, mmu-miR-6240, mmu-miR-669m-3p

microRNA set: Msi2
